holocarboxylase synthetase deficiency
Homo sapiens, Alliance of Genome Resources disease annotations

A multiple carboxylase deficiency that involves a deficiency in holocarboxylase synthetase.

Identifier: DOID:859
Synonyms: biotin-(propionyl-CoA-carboxylase) ligase deficiency; Early Onset Biotin Responsive Multiple Carboxylase Deficiency; Early Onset Combined Carboxylase Deficiency; HLCS Deficiencies; HLCS Deficiency; Holocarboxylase Synthetase Deficiencies
Parent terms: is a multiple carboxylase deficiency
Evidence codes: IAGP association of genotype and phenotype

Associated genes (1):
- HLCS (holocarboxylase synthetase): implicated, IAGP PMID:12124727; IAGP
